# Abnormal oral frenulum morphology

Organism: Homo sapiens
Source: DisGeNET, all sources
Class: Anatomical Abnormality

Score 0.1 to 0.3 (19):
COL3A1, EVC, FLNA, GLI1, NEK1, PDE6D, OFD1, KIAA0753, TBR1, TCTN3, TMEM216, DYNC2LI1, RIPK4, SETD5, CPLANE1, EVC2, UNC80, FAM149B1, KIF7

UMLS: C4025881
